interleukin-4 receptor complex
Bos taurus, Gene Ontology annotations

A protein complex that binds interleukin-4 (IL-4) and consists of an alpha chain that binds IL-4 with high affinity and a gamma common chain that also forms part of the interleukin-2 receptor.

Identifier: GO:0016516
Synonyms: IL-4 receptor complex
Parent terms: is a plasma membrane signaling receptor complex
Aspect: cellular component
Evidence codes: IEA electronic annotation

Genes annotated directly (3):
- IL4 (interleukin 4): part of, IEA
- IL13RA1 (interleukin 13 receptor subunit alpha 1): part of, IEA
- IL2RG (interleukin 2 receptor subunit gamma): part of, IEA
